Phenotype: abnormal metencephalon morphology
Species: Mus musculus
Database: Mouse Genome Informatics, Mammalian Phenotype annotations of single-gene genotypes
Description: any structural anomaly of the anterior part of the developing vertebrate hindbrain or the corresponding part of the adult brain composed of the cerebellum and the pons Varolii
Identifier: MP:0000847
Synonyms: abnormal anterior hindbrain morphology; abnormal anterior rhombencephalon morphology; abnormal epencephalon morphology; abnormal rostral hindbrain morphology; abnormal rostral rhombencephalon morphology
Parent terms: is a abnormal hindbrain morphology
Child terms with annotated genes: abnormal pons morphology (49); abnormal cerebellum morphology (397); absent metencephalon (2)
Further genes annotated only to more specific terms: 420

Genes whose perturbation gives this phenotype (8):
- Ebf1 (early B cell factor 1): Ebf1<tm1Rug>/Ebf1<tm1Rug> PMID:11076752
- Gbx2 (gastrulation brain homeobox 2): Gbx2<tm1.1Mrt>/Gbx2<tm1.1Mrt> PMID:9247335; Gbx2<tm1.1Mrt>/Gbx2<tm1.1Mrt> PMID:15829521
- Gmfb (glia maturation factor, beta): Gmfb<tm1Lim>/Gmfb<tm1Lim> PMID:15451385
- Hand1 (heart and neural crest derivatives expressed 1): Hand1<tm1Jcc>/Hand1<tm2.1Jcc> PMID:23911935; Hand1<tm2.1Jcc>/Hand1<tm2.1Jcc> PMID:23911935
- Kat2a (K(lysine) acetyltransferase 2A): Kat2a<tm2Roth>/Kat2a<tm2Roth> PMID:17325035
- Otx2 (orthodenticle homeobox 2): Otx2<tm1Sia>/Otx2<tm4Sia> PMID:11820816
- Vangl2 (VANGL planar cell polarity 2): Vangl2<Lp>/Vangl2<Lp> PMID:14039372
- Wnt1 (WNT family member 1): Wnt1<tm1Mrc>/Wnt1<tm1Mrc> PMID:2202907; Wnt1<tm1Brd>/Wnt1<tm1Brd> PMID:2205396
